Gene list: BL1022 (FAM184B)
Species: Homo sapiens
Database: Harmonizome dataset NURSA Protein Complexes
Set type: protein complex
Association: protein-protein complex associations by identification of protein in complex recovered using IP-MS
Measurement: protein complex by immuno-precipitation followed by mass spectrometry

Genes (214):
SHKBP1, WTAP, RRP1B, SEPTIN2, UGGT1, FHL3, MATR3, PCBP1, ACTC1, LUC7L3, NUMA1, ACTL6A, HDAC1, TOP2B, SART1, HSPA1B, PRPF31, RPS9, PTEN, LTBP2, PRPF4, EEF1A2, SRP14, PRMT1, TUBA4A,
PIH1D1, KMT2A, HSP90AA1, TUBB, H1-10, RPL18, WDR36, XRCC6, TRA2A, POLR1B, VIM, PRPF19, HSPA1L, EIF2S1, RFC3, FIP1L1, HSP90AB1, CLTC, HSPA1A, SFPQ, RARS1, HNRNPK, FBL, H1-3, USP39,
CSTA, CCAR1, RPL13, RPS13, TUBB2B, BEND3, TP53BP1, DSG1, LARS1, RPL14, RUVBL1, EFTUD2, PCMTD1, TUBA1C, QARS, DDB1, RFC1, AGGF1, TOP2A, NHP2, SUPT16H, RPS4Y1, HNRNPM, TOP1, STARD3,
SNU13, DARS1, E4F1, NCKIPSD, TPR, KCTD3, RAB37, SNRNP200, RPLP2, STAG2, ZC3HAV1, DHX15, DKC1, NOP2, DSP, TRIM28, KARS1, SMARCC2, TBL3, CYP2E1, EEF1G, TUBB4B, PCMT1, PUF60, PRPF3,
WDR5, EPRS1, HNRNPR, PRDX1, RPL35, TCOF1, RBM25, GORAB, RPL10, CCT8, SHROOM3, HSPA6, RPL6, ATE1, PRKDC, EXOSC4, TUBA3E, ACTB, TUBA1B, MIDEAS, TUBB6, DDX23, HCFC1, HNRNPA3, SQSTM1,
MARS1, RPLP1, HSPA8, EIF4A3, KCTD15, DDX21, DCD, RBM39, RPL7, LDHA, SMARCE1, PRDX2, RCN1, PARP1, IGFBP3, PRMT8, BRIX1, SF3B3, SMARCA4, EXOSC10, RPS3A, RPS27A, GTF3C2, TERF2IP, PLOD1,
RPL31, NUDT5, HSPB1, RPLP0, KHDRBS1, PCBP2, MDC1, CLTA, KCTD1, RPL4, LMNA, SNRNP40, HP1BP3, RAB5A, NPM1, NOP56, RPL11, DDX52, LIG3, SERBP1, RUVBL2, DHX9, EEF1A1, SEC16A, NUCB1,
NOLC1, CDC5L, ILF3, RPL10A, RPS8, RPL3, RPL27A, HNRNPU, KDM1A, RPL8, PRPF8, NAT10, NOP58, SMARCA1, MKI67, HNRNPH2, LAS1L, RRP15, POLDIP3, HNRNPA1, VARS1, ARID2, FBXO45, PRKAR2A, RBM15,
HSPA5, GATAD2B, RPL29, NUCLEOLIN, RPL15, H2AC8, KIF23, TRIM21, ALYREF, RPL7A, UBR5, TRIP13, RPL21, EXOSC6
